Organism: Mus musculus
Source: Gene Ontology annotations
Aspect: biological process
Evidence codes: IBA biological aspect of ancestor; IDA direct assay; IEA electronic annotation; IMP mutant phenotype; ISO sequence orthology; ISS sequence or structural similarity

Genes annotated directly (22):
- Cbs (cystathionine beta-synthase): acts upstream of or within, IMP PMID:15030387
- Cops5 (COP9 signalosome subunit 5): involved in, IEA; ISO
- Dusp19 (dual specificity phosphatase 19): involved in, IBA
- Ephb1 (Eph receptor B1): involved in, ISS; IEA; ISO
- F2rl1 (F2R like trypsin receptor 1): involved in, ISS; IEA; ISO
- Grik2 (glutamate receptor, ionotropic, kainate 2 (beta 2)): involved in, ISO; IEA
- Igf1r (insulin-like growth factor I receptor): involved in, IBA; ISO
- Map4k4 (mitogen-activated protein kinase kinase kinase kinase 4): involved in, ISS; ISO
- Mapk8ip1 (mitogen-activated protein kinase 8 interacting protein 1): involved in, IMP PMID:11562351; IEA
- Mapk8ip2 (mitogen-activated protein kinase 8 interacting protein 2): involved in, IEA; ISS; ISO
- Mapk8ip3 (mitogen-activated protein kinase 8 interacting protein 3): involved in, IDA PMID:10629060; IEA
- Mapk9 (mitogen-activated protein kinase 9): involved in, ISO
- Mdfi (MyoD family inhibitor): involved in, IDA PMID:12192039; IBA
- Mdfic (MyoD family inhibitor domain containing): involved in, IBA; IEA; ISO
- Phlpp1 (PH domain and leucine rich repeat protein phosphatase 1): involved in, IEA; ISO
- Rap2a (RAS related protein 2a): involved in, ISS; IEA; ISO
- Rapgef1 (Rap guanine nucleotide exchange factor (GEF) 1): involved in, ISO; IEA
- Sh3rf2 (SH3 domain containing ring finger 2): involved in, IEA
- Tnxb (tenascin XB): acts upstream of or within, IMP PMID:15212943
- Traf2 (TNF receptor-associated factor 2): acts upstream of or within, IDA PMID:12958312 | involved in, IEA
- Ulk4 (unc-51-like kinase 4): acts upstream of or within, ISO
- Zfp110 (zinc finger protein 110): involved in, IMP PMID:15668238

Shown not to apply (1):
- Tgfbr3 (transforming growth factor, beta receptor III): involved in, IMP PMID:12773577

Further genes annotated to more specific terms (148):
Fcgr2b Ptk2b Hras Unc5cl Pycard Ccl21a Mbip Sirpa Per1 Map2k7 Naip2 Itch Fktn Pdcd4 Rgs2 Gadd45b Axin1 Cyld Irak1 Ccl21b Wnt7b Trp73 Serpinf2 Flt4 Hipk2
Mturn Trpv4 Rnf13 Mink1 Tlr4 Naip1 Nod2 Map3k10 Epha4 Il1b Wnt16 Nppa Dab2ip Xiap Fzd10 Crk Naip6 Cracr2a Tlr3 Gadd45g Nrk Ccl19 Map3k7 Eda2r Trib1
Dusp3 Hipk3 Hdac3 Traf4 Pja2 Dvl2 Wnt7a App Ripk1 Akt1 Sfrp2 Dusp10 Dact1 Myd88 Fgd4 Tnfrsf19 Edar Il3 Ern2 Ptpn1 Rassf2 Dusp22 Sfrp4 Ptpn22 Marveld3
Ccdc88c Tpd52l1 Birc7 Wnt5a Gstp1 Mecom Gps2 Myoc Cdc42 Zmynd11 Rb1cc1 Ltbr Plcb1 Tirap Stk3 Hmgb1 Sfrp5 Map3k1 Dab2 Sh3rf3 Dvl3 Naip7 Ccn2 Prkn Map3k5
Aida Traf6 Sh3rf1 Taok2 Cdc42se1 Taok3 Nrg1 Pafah1b1 Erbb2 Prmt1 Edn1 Ripk2 Gadd45a Erbb3 Tnik Gstp3 Slamf1 Dixdc1 Ern1 Zfp622 Map4k2 Cd27 Ncor1 Nod1 Sfrp1
Taok1 Ccr7 Men1 Tnfsf11 Ceacam1 Gstp2 Ager Nr2c2 Map3k11 Map2k4 Lmnb1 Tnf Mapkbp1 Mfhas1 Naip5 Klhl31 Tnfrsf11a Il1a Dnaja1 Fgf15 Card9 Dkk1 Tlr9

GO term: regulation of JNK cascade
Any process that modulates the frequency, rate or extent of signal transduction mediated by the JNK cascade.
Identifier: GO:0046328
Parent terms: is a regulation of MAPK cascade
Regulates: regulates JNK cascade
Child terms with annotated genes: negative regulation of JNK cascade (43); positive regulation of JNK cascade (117)
